Organism: Dictyostelium discoideum
Source: Gene Ontology annotations
Aspect: biological process
Evidence codes: IMP mutant phenotype

Genes annotated directly (2):
- yakA (DYRK family protein kinase): acts upstream of or within, IMP PMID:12134067; IMP PMID:20670432
- DG1106 (Kelch repeat-containing protein): acts upstream of or within, IMP PMID:20670432

Further genes annotated to more specific terms (2):
- fhbB (hypothetical protein)
- fhbA (hypothetical protein)

GO term: response to nitrosative stress
Any process that results in a change in state or activity of a cell or an organism (in terms of movement, secretion, enzyme production, gene expression, etc.) as a result of a nitrosative stress stimulus. Nitrosative stress is a state often resulting from exposure to high levels of nitric oxide (NO) or the highly reactive oxidant peroxynitrite, which is produced following interaction of NO with superoxide anions.
Identifier: GO:0051409
Parent terms: is a response to stress
Child terms with annotated genes: cellular response to nitrosative stress (2)
